Organism: Canis lupus familiaris
Source: Gene Ontology annotations
Aspect: biological process
Evidence codes: IBA biological aspect of ancestor; IEA electronic annotation

Genes annotated directly (5):
- TUBB1 (tubulin beta 1 class VI): involved in, IEA
- TPPP2: involved in, IEA; IBA
- CKAP5 (cytoskeleton associated protein 5): involved in, IEA; IBA
- CFAP100 (cilia and flagella associated protein 100): involved in, IEA
- TPPP3: involved in, IEA; IBA

Further genes annotated to more specific terms (22):
A0A8I3P4P5, CCDC57, CCDC66, HAUS2, MZT1, NDE1, NDEL1, NEDD1, NIN, PCNT, SEH1L, SLAIN1, SLAIN2, SSNA1, TPX2, TUBG1, TUBG2, TUBGCP2, TUBGCP3, TUBGCP4, TUBGCP5, TUBGCP6

GO term: microtubule polymerization
The addition of tubulin heterodimers to one or both ends of a microtubule.
Identifier: GO:0046785
Synonyms: microtubule assembly
Parent terms: is a microtubule polymerization or depolymerization; is a protein polymerization; is a supramolecular fiber organization
Child terms with annotated genes: microtubule nucleation (22)
